GO term: G protein-coupled receptor complex
Species: Gallus gallus
Database: Gene Ontology annotations
Description: A protein complex that contains G protein-coupled receptors.
Identifier: GO:0097648
Synonyms: G-protein coupled receptor complex
Parent terms: is a plasma membrane signaling receptor complex
Child terms with annotated genes: G protein-coupled receptor dimeric complex (5); calcitonin family receptor complex (2)
Aspect: cellular component
Evidence codes: IEA electronic annotation

Genes annotated directly (2):
- DRD2 (dopamine receptor D2): part of, IEA
- GPR1 (G protein-coupled receptor 1): part of, IEA

Further genes annotated to more specific terms (6):
CALCR, GABBR2, GPR156, GRM1, RAMP3, TAS1R3
